GO0017040 ceramidase activity
Homo sapiens, miEAA, miRWalk GO mature

microRNAs (2):
- hsa-miR-335-5p
- hsa-miR-92a-3p
